Nectin4
Mus musculus, miEAA, miRTarBase mature

microRNAs (13):
mmu-miR-5113, mmu-miR-669m-3p, mmu-miR-466e-3p, mmu-miR-466a-3p, mmu-miR-466n-3p, mmu-miR-542-3p, mmu-miR-297b-3p, mmu-miR-192-5p, mmu-miR-669f-3p, mmu-miR-1839-3p, mmu-miR-215-5p, mmu-miR-467g, mmu-miR-466d-3p
